Organism: Homo sapiens
Source: Enrichr library Rummagene signatures
Set type: gene sets mined from supplementary tables of open-access papers
Resource: https://rummagene.com/

Labelled up (334):
ABCA1, ADAM9, ADAP2, ADAR, AIF1, ALOX5AP, ANPEP, APLP2, APOL1, APOL2, APOL6, ARHGAP18, ARRB1, ARRB2, BATF, BCL2, BLVRB, BST1, BST2, C3AR1, C5AR1, CALHM2, CAPG, CCL1, CCL18,
CCL2, CCL20, CCL3, CCL3L1, CCL3L3, CCL4, CCL4L1, CCL4L2, CCND2, CCR1, CD14, CD274, CD300A, CD300E, CD63, CD68, CD69, CD80, CD86, CES1, CES1P1, CKB, CKS2, CLDND1, CLEC4A,
CLEC4E, CLEC5A, CLEC7A, CMPK2, CMTR1, COLGALT1, CSF1R, CSF2, CSF3, CTSB, CTSD, CTSZ, CXCL1, CXCL10, CXCL16, CXCL2, CXCL3, CXCL5, CXCL6, CXXC5, CYBB, CYP27A1, CYP51A1, CYTH4, DDX21,
DDX60, DHX58, DMXL2, DNAJA1, DOK2, DPYSL2, DTX3L, DUSP1, DUSP5, EDN1, EEPD1, EIF2AK2, EMP1, EPSTI1, EVI2A, F3, FAM20C, FAS, FBP1, FBXO6, FCER1G, FCGR2A, FCGR2B, FCGR2C, FCGRT,
FGR, FLT1, FOS, FPR1, FPR2, FPR3, FTH1, GBP1, GBP2, GBP3, GLIPR2, GLS, GLUL, GNG11, GNS, GPR15, GPR171, GPX1, GRN, GSN, GZMB, GZMH, H4C1, H4C11, H4C12,
H4C13, H4C14, H4C15, H4C16, H4C2, H4C3, H4C4, H4C5, H4C6, H4C8, H4C9, HAPLN3, HCK, HELZ2, HERC6, HEXB, HMGCS1, HPSE, HSP90AB1, HSP90AB3P, HSPA8, HSPA9, IER5L, IFI30, IFI35,
IFI44, IFI44L, IFIH1, IFIT1, IFIT1B, IFIT2, IFIT3, IFITM1, IFITM2, IFITM3, IFNG, IGSF6, IL10, IL13RA1, IL15RA, IL19, IL23A, IL24, IL2RA, IL36G, IL6, IL7, INHBA, IRF4, IRF7,
IRF9, ISG15, ISG20, ITGA1, ITGAM, ITGAX, ITGB2, KBTBD8, KCTD12, KIAA0930, KLHDC7B, LACC1, LAIR1, LAIR2, LAMP3, LAP3, LGALS1, LGALS3BP, LGALS9, LGALS9B, LGALS9C, LIF, LPIN2, LRRC25, LRRK2,
LRRN3, LST1, LTA, LY6E, LYZ, MAFB, MARCHF2, MARCKSL1, MCEMP1, MMP1, MMP10, MMP9, MNDA, MOV10, MS4A7, MTHFD2, MX1, MX2, MXD1, MYO1F, NCF2, NEK6, NIBAN2, NPC2, NT5C3A,
OAS1, OAS2, OAS3, OASL, ORAI3, P2RX7, PALM2AKAP2, PAPSS1, PARP10, PARP12, PARP14, PARP9, PBXIP1, PDK4, PELI3, PGAP1, PGD, PHF11, PI4K2B, PID1, PILRB, PLA2G7, PLAU, PLIN2, PLP2,
PMAIP1, PML, PNPT1, PPBP, PPM1K, PROCR, PSAP, PTAFR, PTGS2, PYCARD, PYHIN1, QPCT, QSOX1, RAB20, RASGRP3, RCN1, RGS1, RHOU, RIGI, RIPK2, RNF135, RNF213, RSAD2, RTP4, S100A10,
S100A4, S100A6, S100A8, S100A9, SAMD9L, SDC2, SEMA6B, SERPINB7, SIRPA, SLAMF7, SLAMF8, SLC11A1, SLC16A3, SLC16A6, SLC27A2, SLC31A2, SLC38A5, SLC43A2, SORL1, SP110, SPATS2L, SPI1, SPINK1, SPP1, SPRED1,
SSTR3, STAB1, STAT2, SUN2, TDRD7, TFPI2, TGFBI, THEMIS2, TLR4, TMEM140, TMEM176B, TNF, TNFRSF1A, TNFRSF4, TNFSF10, TNFSF15, TNFSF4, TNS3, TRAF1, TRAF4, TRAFD1, TRANK1, TREX1, TRIM21, TSC22D3,
TYROBP, UBASH3B, USP18, USP41P, VMO1, VSIR, XAF1, ZCCHC2, ZNF267

Gene set: PMC9746823-jciinsight-7-152357-s021.xlsx-C Follow Up Un Vs stimulated-Converters Followup Unstimuated Vs Stimulated
Study: PMC9746823
